ATP transport (GO:0015867)
Mus musculus, miEAA, GO Annotations indirect mature

microRNAs (21):
mmu-miR-1839-5p, mmu-let-7b-5p, mmu-miR-741-3p, mmu-miR-425-5p, mmu-miR-340-5p, mmu-miR-1a-3p, mmu-miR-222-3p, mmu-miR-709, mmu-miR-19b-3p, mmu-miR-1912-3p, mmu-miR-206-3p, mmu-miR-7b-5p, mmu-miR-10b-5p, mmu-miR-181a-5p, mmu-miR-10a-5p, mmu-miR-339-5p, mmu-miR-324-3p, mmu-miR-3095-3p, mmu-miR-24-3p, mmu-miR-1199-5p, mmu-miR-298-5p
